Disease: amyotrophic lateral sclerosis type 1
Species: Homo sapiens
Database: GenCC gene-disease validity submissions
Identifier: MONDO:0007103

Genes (3):
- PRPH (peripherin): limited (autosomal dominant, Ambry Genetics); moderate (autosomal dominant, PanelApp Australia) PMID:15322088 PMID:15446584; moderate (autosomal recessive, PanelApp Australia) PMID:15322088 PMID:15446584
- DCTN1 (dynactin subunit 1): strong (autosomal dominant, Genomics England PanelApp); strong (autosomal dominant, Labcorp Genetics (formerly Invitae)) PMID:15326253 PMID:23881933
- SOD1 (superoxide dismutase 1): definitive (autosomal dominant, ClinGen) PMID:8004110 PMID:8446170; strong (autosomal dominant, Genomics England PanelApp); strong (autosomal dominant, Labcorp Genetics (formerly Invitae)) PMID:8592323 PMID:12442272; strong (autosomal recessive, Labcorp Genetics (formerly Invitae)) PMID:8813280 PMID:9556377
